Gene list: PMC5364060-NIHMS808256-supplement-supp table1.xlsx-EG1 Pathways Down - Genes-Epithelial Mesenchymal Transition
Species: Homo sapiens
Database: Enrichr library Rummagene signatures
Study: PMC5364060
Set type: gene sets mined from supplementary tables of open-access papers
Resource: https://rummagene.com/

Labelled down (72):
ECM1, MSX1, LOXL1, GPC1, PVR, ITGB5, FBN2, SDC4, WIPF1, SFRP1, SDC1, GPX7, FGF2, SLIT3, FN1, APLP1, COL4A1, EDIL3, TNFRSF12A, GAS1, CAPG, COL1A1, COL1A2, RGS4, THBS2,
PCOLCE, LAMC1, CCN2, WNT5A, COL5A1, THBS1, VEGFC, MFAP5, CTHRC1, GEM, GREM1, IGFBP3, BASP1, CD44, P3H1, TGFBI, FOXC2, SNTB1, TNFAIP3, FSTL1, IL6, MGP, ADAM12, SPOCK1, ACTA2,
BMP1, AREG, COL5A3, DPYSL3, MMP14, SAT1, COL4A2, LAMA1, CRLF1, HTRA1, SPARC, FUCA1, ID2, IGFBP4, LAMA3, LRRC15, COL6A2, LRP1, TPM4, GADD45A, TFPI2, PDLIM4
